Organism: Homo sapiens
Source: Harmonizome dataset Reactome Pathways 2014
Set type: pathway

Genes (10):
- FLNA (filamin A)
- GP1BA (glycoprotein Ib platelet subunit alpha)
- GP1BB (glycoprotein Ib platelet subunit beta)
- GP5 (glycoprotein V platelet)
- GP9 (glycoprotein IX platelet)
- PIK3R1 (phosphoinositide-3-kinase regulatory subunit 1)
- RAF1 (Raf-1 proto-oncogene, serine/threonine kinase)
- SRC (SRC proto-oncogene, non-receptor tyrosine kinase)
- VWF (von Willebrand factor)
- YWHAZ (tyrosine 3-monooxygenase/tryptophan 5-monooxygenase activation protein zeta)

Set: GP1b-IX-V activation signalling
Link: http://www.reactome.org/PathwayBrowser/#/R-HSA-430116
